Organism: Candida dubliniensis CD36
Source: Gene Ontology annotations
Aspect: biological process
Evidence codes: IEA electronic annotation

Genes annotated directly: acts upstream of or within, IEA (4):
CD36_41710, CD36_50290, PRS1, PRS5

Further genes annotated to more specific terms (25):
- DUT1 (bifunctional dITP/dUTP diphosphatase)
- APT1 (adenine phosphoribosyltransferase)
- CD36_12310 (nicotinamide-nucleotide adenylyltransferase)
- NPT1 (nicotinate phosphoribosyltransferase)
- URA7 (CTP synthase)
- ADE1 (phosphoribosylaminoimidazolesuccinocarboxamide synthase)
- ADE2 (phosphoribosylaminoimidazole carboxylase)
- ADE6 (phosphoribosylformylglycinamidine synthase)
- URA3 (orotidine-5'-phosphate decarboxylase)
- URA1 (dihydroorotate dehydrogenase)
- RNR21 (ribonucleotide-diphosphate reductase subunit)
- URA6 (bifunctional uridylate/adenylate kinase)
- ADE5,7 (bifunctional aminoimidazole ribotide synthase/glycinamide ribotide synthase)
- ADE12 (adenylosuccinate synthase)
- ADE17 (bifunctional phosphoribosylaminoimidazolecarboxamide formyltransferase/IMP cyclohydrolase)
- RNR1 (ribonucleotide-diphosphate reductase subunit)
- ATP2 (F1F0 ATP synthase subunit beta)
- YNK1 (nucleoside diphosphate kinase)
- CYR1 (adenylate cyclase)
- ADE13 (adenylosuccinase)
- CD36_63930 (uncharacterized protein)
- CD36_08000 (kynureninase)
- CD36_07360 (nicotinate-nucleotide diphosphorylase (carboxylating))
- IMH3 (IMP dehydrogenase)
- CD36_18110 (AMP deaminase)

GO term: nucleotide biosynthetic process
The chemical reactions and pathways resulting in the formation of nucleotides, any nucleoside that is esterified with (ortho)phosphate or an oligophosphate at any hydroxyl group on the glycose moiety; may be mono-, di- or triphosphate; this definition includes cyclic-nucleotides (nucleoside cyclic phosphates).
Identifier: GO:0009165
Synonyms: nucleotide anabolism; nucleotide biosynthesis; nucleotide formation; nucleotide synthesis
Parent terms: is a nucleotide metabolic process; is a nucleoside phosphate biosynthetic process
Child terms with annotated genes: purine nucleotide biosynthetic process (18); pyrimidine nucleotide biosynthetic process (8); cyclic nucleotide biosynthetic process (1); ribonucleotide biosynthetic process (15); 2'-deoxyribonucleotide biosynthetic process (3); pyridine nucleotide biosynthetic process (4); nucleotide salvage (2)
